leading edge membrane
Macaca mulatta, Gene Ontology annotations

The portion of the plasma membrane surrounding the leading edge of a motile cell.

Identifier: GO:0031256
Parent terms: is a cellular anatomical structure; part of plasma membrane; part of cell leading edge
Child terms with annotated genes: lamellipodium membrane (21); ruffle membrane (78); neuron projection membrane (43)
Aspect: cellular component
Evidence codes: IBA biological aspect of ancestor; IEA electronic annotation; ISS sequence or structural similarity

Genes annotated directly (2):
- ADGRE2 (adhesion G protein-coupled receptor E2): located in, IEA; ISS
- ARHGAP44 (Rho GTPase activating protein 44): is active in, IBA | located in, IEA

Genes annotated directly: located in, IEA (7):
EPHA2 AMPH CDC42 SCIMP DOCK8 MYO1G PTPRK

Further genes annotated to more specific terms (133):
A0A5F8AKZ2, ABCA7, ADAM17, ADGRV1, AIF1, AIF1L, AKAP5, AKT2, ANTXR1, APC, APC2, APPL2, ARFGAP3, ARHGAP45, ARHGEF2, ARHGEF4, ATP6AP2, BMX, C2CD5, CD44, CHRNA7, CIB1, CLCN2, CNTNAP2, CSPG4,
DAGLA, DIAPH1, DLC1, DPP4, EGFR, EPB41L5, EPS8, EPS8L1, EPS8L2, EPS8L3, ERBB2, FAM107A, FAP, FGR, GABRA1, GABRA2, GABRA3, GABRA4, GABRA5, GABRA6, GABRE, GABRG1, GABRG2, GABRG3, GPER1,
GRIA1, HIP1R, ICAM5, IFIT5, INPP5K, ITGA5, ITGAV, ITGB1, ITGB3, JCAD, KANK1, KCNA2, KCNB1, KCNC1, KCNC2, KCNC3, KCNC4, KCNN4, LAMP5, LRRC4C, MACF1, MPP2, MTMR9, MTSS2, MYO1C,
MYO6, NCKAP1, PACSIN1, PACSIN2, PDE9A, PDPN, PDXP, PIP5K1A, PKHD1L1, PLA2G4F, PLCG1, PLCG2, PLEK, PLEK2, PLEKHA1, PLEKHO1, PLXND1, PPP1R9B, PSD, PSD2, PSD3, PSD4, PTPRJ, RAB40B, RAC1,
RAP2A, RASGRP2, RHOA, RIGI, RIPOR2, ROBO1, ROBO2, ROBO3, RPS3, SGCE, SH3BGRL3, SH3BP1, SH3YL1, SHISA6, SHISA7, SHISA8, SHISA9, SLC1A2, SLC39A6, SNTG1, SPATA13, SPRY2, SPTBN1, SRC, SYNE2,
SYNJ2, TESC, THEM4, TRPV1, TWF1, USH2A, VASP, WWC1
